Hypoxia
Homo sapiens, Comparative Toxicogenomics Database

Identifier: MESH:D000860

Marker or mechanism genes (32):
- ACADVL (acyl-CoA dehydrogenase very long chain): PMID 18258771
- ACTB (actin beta): PMID 19579223
- ADK (adenosine kinase): PMID 19579223
- AHCY (adenosylhomocysteinase): PMID 19579223
- ALDH1L1 (aldehyde dehydrogenase 1 family member L1): PMID 19579223
- ALDOB (aldolase, fructose-bisphosphate B): PMID 19579223
- APOA1 (apolipoprotein A1): PMID 18258771
- ATF4 (activating transcription factor 4): PMID 14604972
- ATP5F1B (ATP synthase F1 subunit beta): PMID 19579223
- BDNF (brain derived neurotrophic factor): PMID 16553631
- CA9 (carbonic anhydrase 9): PMID 16954440
- CPA2 (carboxypeptidase A2): PMID 19579223
- CS (citrate synthase): PMID 19579223
- CTRB1 (chymotrypsinogen B1): PMID 19579223
- EGR1 (early growth response 1): PMID 12468449
- ESD (esterase D): PMID 19579223
- GAPDH (glyceraldehyde-3-phosphate dehydrogenase): PMID 19579223
- GNAS (GNAS complex locus): PMID 20862257
- HSPA1A (heat shock protein family A (Hsp70) member 1A): PMID 18258771
- MPO (myeloperoxidase): PMID 8552434
- NME1 (NME/NM23 nucleoside diphosphate kinase 1): PMID 19579223
- NOS1 (nitric oxide synthase 1): PMID 10956627
- NOS3 (nitric oxide synthase 3): PMID 10956627
- NPPA (natriuretic peptide A): PMID 11311734
- PCK2 (phosphoenolpyruvate carboxykinase 2, mitochondrial): PMID 18258771
- PDYN (prodynorphin): PMID 11311734
- POMC (proopiomelanocortin): PMID 11311734, 24412703
- RPS14 (ribosomal protein S14): PMID 18258771
- RPS2 (ribosomal protein S2): PMID 18258771
- SARDH (sarcosine dehydrogenase): PMID 19579223
- SOD2 (superoxide dismutase 2): PMID 18258771, 19579223
- TKT (transketolase): PMID 19579223

Therapeutic target genes (9):
- DAF-2: PMID 19936206
- PLAT (plasminogen activator, tissue type): PMID 25331496
- SRAB-21: PMID 19936206
- HIM-6: PMID 19936206
- ZK262.8: PMID 19936206
- GADR-1: PMID 19936206
- F54G2.1: PMID 19936206
- F54D11.3: PMID 19936206
- TFPI (tissue factor pathway inhibitor): PMID 23727623
